# RABL6

Organism: Homo sapiens
Source: miEAA, NPInter precursor

microRNAs (3):
hsa-mir-107 hsa-mir-191 hsa-mir-222
